Pioglitazone
Homo sapiens, DSigDB

Evidence: approved drug, ChEMBL activity

Targets (1):
- PPARG (peroxisome proliferator activated receptor gamma)
